microRNA set: Gnathostomata
Species: Homo sapiens
Database: miEAA, MirGeneDB node locus precursor

microRNAs (146):
hsa-let-7a-1 hsa-let-7a-2 hsa-let-7a-3 hsa-let-7b hsa-let-7c hsa-let-7d hsa-let-7e hsa-let-7f-1 hsa-let-7f-2 hsa-let-7g hsa-let-7i hsa-mir-1-1 hsa-mir-1-2 hsa-mir-100 hsa-mir-103a-1 hsa-mir-103a-2 hsa-mir-106a hsa-mir-106b hsa-mir-107 hsa-mir-10a hsa-mir-10b hsa-mir-124-1 hsa-mir-124-2 hsa-mir-124-3 hsa-mir-125a
hsa-mir-125b-1 hsa-mir-125b-2 hsa-mir-128-1 hsa-mir-128-2 hsa-mir-129-1 hsa-mir-129-2 hsa-mir-1306 hsa-mir-130a hsa-mir-130b hsa-mir-133a-1 hsa-mir-133a-2 hsa-mir-133b hsa-mir-135a-1 hsa-mir-135a-2 hsa-mir-135b hsa-mir-137 hsa-mir-139 hsa-mir-140 hsa-mir-142 hsa-mir-146a hsa-mir-146b hsa-mir-148a hsa-mir-148b hsa-mir-150 hsa-mir-152
hsa-mir-153-1 hsa-mir-153-2 hsa-mir-15a hsa-mir-15b hsa-mir-16-1 hsa-mir-16-2 hsa-mir-17 hsa-mir-181a-1 hsa-mir-181a-2 hsa-mir-181b-1 hsa-mir-181b-2 hsa-mir-181c hsa-mir-181d hsa-mir-18a hsa-mir-18b hsa-mir-190a hsa-mir-190b hsa-mir-191 hsa-mir-195 hsa-mir-196a-1 hsa-mir-196a-2 hsa-mir-196b hsa-mir-199a-1 hsa-mir-199a-2 hsa-mir-199b
hsa-mir-19a hsa-mir-19b-1 hsa-mir-19b-2 hsa-mir-204 hsa-mir-205 hsa-mir-206 hsa-mir-20a hsa-mir-20b hsa-mir-211 hsa-mir-214 hsa-mir-218-1 hsa-mir-218-2 hsa-mir-219a-1 hsa-mir-219a-2 hsa-mir-221 hsa-mir-222 hsa-mir-23a hsa-mir-23b hsa-mir-24-1 hsa-mir-24-2 hsa-mir-25 hsa-mir-26a-1 hsa-mir-26a-2 hsa-mir-26b hsa-mir-27a
hsa-mir-27b hsa-mir-29a hsa-mir-29b-1 hsa-mir-29b-2 hsa-mir-29c hsa-mir-301a hsa-mir-301b hsa-mir-302a hsa-mir-302b hsa-mir-302c hsa-mir-302d hsa-mir-30a hsa-mir-30b hsa-mir-30c-1 hsa-mir-30c-2 hsa-mir-30d hsa-mir-30e hsa-mir-32 hsa-mir-33a hsa-mir-33b hsa-mir-34a hsa-mir-34b hsa-mir-34c hsa-mir-363 hsa-mir-367
hsa-mir-424 hsa-mir-425 hsa-mir-449a hsa-mir-449b hsa-mir-449c hsa-mir-454 hsa-mir-497 hsa-mir-503 hsa-mir-7-1 hsa-mir-7-2 hsa-mir-7-3 hsa-mir-9-1 hsa-mir-9-2 hsa-mir-9-3 hsa-mir-92a-1 hsa-mir-92a-2 hsa-mir-92b hsa-mir-93 hsa-mir-98 hsa-mir-99a hsa-mir-99b
